familial adenomatous polyposis
Rattus norvegicus, Rat Genome Database disease ontology annotations

An intestinal disease that is characterized by predisposition to colon cancer.

Identifier: DOID:0050424
Synonyms: adenomatous colonic polyposis; adenomatous intestinal polyposis; adenomatous polyposis coli; Adenomatous Polyposis Colus; Adenomatous Polyposis of the Colon; APC
Parent terms: is a autosomal genetic disease; is a Cronkhite-Canada syndrome; is a Adenomatous Polyps; is a Hereditary Neoplastic Syndromes; is a Colorectal Neoplasms
Child terms with annotated genes: familial adenomatous polyposis 1 (3); familial adenomatous polyposis 2 (5); familial adenomatous polyposis 3 (1); familial adenomatous polyposis 4 (1); hereditary desmoid disease (2); hereditary mixed polyposis syndrome (5); Sessile Serrated Polyposis Cancer Syndrome (1); Attenuated Familial Adenomatous Polyposis (1); Gardner Syndrome (1)
Evidence codes: IMP mutant phenotype; ISO sequence orthology; ISS sequence or structural similarity

Genes annotated directly (27):
- Abcb1a (ATP binding cassette subfamily B member 1A): ISO PMID:12615699
- Akt1 (AKT serine/threonine kinase 1): ISO from CTD PMID:17942926
- Apc (APC regulator of WNT signaling pathway): IMP PMID:17360473; ISO from ClinVar PMID:10051640; ISO from ClinVar PMID:10077047; 31 more
- Apc<Pirc>: IMP PMID:17360473
- Axin2 (axin 2): ISO PMID:11809809
- Cd44 (CD44 molecule): ISO from CTD PMID:28255344
- Csf1r (colony stimulating factor 1 receptor): severity, ISO PMID:32717306
- Cyp26a1 (cytochrome P450, family 26, subfamily a, polypeptide 1): ISO from CTD PMID:16885356
- Egfr (epidermal growth factor receptor): ISO from CTD PMID:25200834
- F5 (coagulation factor V): ISO from CTD PMID:25200834
- Fmo3 (flavin containing dimethylaniline monoxygenase 3): ISO from CTD PMID:17559352
- Grem1 (gremlin 1, DAN family BMP antagonist): ISO from CTD PMID:22561515
- Hdac2 (histone deacetylase 2): treatment, ISO PMID:24218540
- Ihh (Indian hedgehog signaling molecule): ISO PMID:25307863
- Itih4 (inter-alpha-trypsin inhibitor heavy chain 4): ISO from CTD PMID:25200834
- Lrg1 (leucine-rich alpha-2-glycoprotein 1): ISO from CTD PMID:25200834
- Mcc (MCC regulator of WNT signaling pathway): ISO from CTD PMID:8071957
- Mir155 (microRNA 155): ISO PMID:30072583
- Msh3 (mutS homolog 3): ISO from CTD
- Mutyh (mutY DNA glycosylase): ISO from ClinVar PMID:10612827; ISO from ClinVar PMID:11818965; ISO PMID:11818965; 6 more
- Nthl1 (nth-like DNA glycosylase 1): ISO from CTD PMID:25938944
- Plcg1 (phospholipase C, gamma 1): ISO PMID:8174133
- Pold1 (DNA polymerase delta 1, catalytic subunit): ISO from ClinVar PMID:25741868
- Pole (DNA polymerase epsilon, catalytic subunit): ISO from ClinVar PMID:16699561; ISO from ClinVar PMID:20951805
- Ptgs2 (prostaglandin-endoperoxide synthase 2): ISO from CTD PMID:17942926
- Sod2 (superoxide dismutase 2): ISO from CTD PMID:12907644
- Stk11 (serine/threonine kinase 11): ISO from ClinVar PMID:25741868

Further genes annotated to more specific terms (9):
- Atm (ATM serine/threonine kinase)
- Bmpr1a (bone morphogenetic protein receptor type 1A)
- Brca1 (BRCA1, DNA repair associated)
- Brca2 (BRCA2, DNA repair associated)
- Ctnna1 (catenin alpha 1)
- Ctnnb1 (catenin beta 1)
- Rabl3 (RAB, member of RAS oncogene family-like 3)
- Rnf43 (ring finger protein 43)
- Vdr (vitamin D receptor)
